resistance to chemicals: increased (oligomycin)
Saccharomyces cerevisiae S288C, Saccharomyces Genome Database phenotype annotations

Parent terms: is a resistance to chemicals: increased

Genes whose perturbation gives this phenotype (5):
- OLI1 (F0 ATP synthase subunit c): reduction of function, classical genetics PMID:2932333; reduction of function, classical genetics, nonfermentable carbon source (2% glycerol) PMID:2885722; reduction of function, classical genetics PMID:2661266
- ATP6 (F1F0 ATP synthase subunit a): reduction of function, classical genetics, glycerol | elevated temperature (36°C) PMID:37083953
- MCO10 (Mco10p): null, classical genetics, nonfermentable carbon source | elevated temperature (36°C), increased resistance to oligomycin on respiratory medium at elevated temperature PMID:36882574
- YRM1 (Yrm1p): reduction of function, classical genetics PMID:11134057
- PDR1 (drug-responsive transcription factor PDR1): gain of function, classical genetics PMID:3316228
